Organism: Homo sapiens
Source: Gene Ontology annotations
Aspect: biological process
Evidence codes: IDA direct assay; IEA electronic annotation

Genes annotated directly (4):
- EGF (epidermal growth factor): involved in, IDA (occurs in skin fibroblast) PMID:17324121
- HAS2 (hyaluronan synthase 2): involved in, IEA
- NFKB1 (nuclear factor kappa B subunit 1): involved in, IDA (occurs in skin fibroblast; occurs in keratinocyte) PMID:17324121
- PDGFB (platelet derived growth factor subunit B): involved in, IDA (occurs in skin fibroblast; occurs in keratinocyte) PMID:17324121

GO term: positive regulation of hyaluronan biosynthetic process
Any process that activates or increases the frequency, rate or extent of hyaluronan biosynthetic process.
Identifier: GO:1900127
Synonyms: activation of hyaluronan anabolism; activation of hyaluronan biosynthesis; activation of hyaluronan formation; activation of hyaluronan synthesis; positive regulation of hyaluronan anabolism; positive regulation of hyaluronan biosynthesis
Parent terms: is a positive regulation of macromolecule biosynthetic process; is a positive regulation of carbohydrate metabolic process; is a regulation of hyaluronan biosynthetic process
Regulates: positively regulates hyaluronan biosynthetic process
